Organism: Homo sapiens
Source: Harmonizome dataset Pathway Commons Protein-Protein Interactions
Set type: interacting protein
Association: protein-protein associations from low-throughput or high-throughput protein-protein interaction data
Measurement: association by data aggregation

Genes (49):
MAP1B APOC3 CRKL APBA2 APOA4 SDC2 SDC4 SYNJ2BP SCN3A UBC ABL1 RELN FGR NOS1AP GIPC1 SDC1 DAB1 APOE ANAPC10 APOA2 LRPAP1 APOB DLG4 NCK2 SDC3
NCK1 ITGB1 GPC6 GRIN1 GPC3 RAPGEF1 GPC2 APC MAPK8IP1 MAPK8IP2 GPC4 APOA1 HSPG2 GPC1 SNX17 AGRN SS18 ITGB1BP1 APOC2 MYLIP APOH ITGA3 CLU GPC5

Gene set: LRP8
low density lipoprotein receptor-related protein 8, apolipoprotein e receptor. This gene encodes a member of the low density lipoprotein receptor (LDLR) family. Low density lipoprotein receptors are cell surface proteins that play roles in both signal transduction and receptor-mediated endocytosis of specific ligands for lysosomal degradation. The encoded protein plays a critical role in the migration of neurons during development by mediating Reelin signaling, and also functions as a receptor for the cholesterol transport protein apolipoprotein E. Expression of this gene may be a marker for major depressive disorder. Alternatively spliced transcript variants encoding multiple isoforms have been observed for this gene. [provided by RefSeq, Jun 2011] (NCBI Entrez Gene Database, 7804)
Link: http://www.ncbi.nlm.nih.gov/gene/7804
